Organism: Mus musculus
Source: MSigDB 2026.2.Mm, Mammalian Phenotype Ontology

Members (599):
Trpv4, Ace2, Pou4f2, Gnptab, Elovl2, Olfm2, Prdm13, Myo6, Adgrl4, Kcnb1, Ciroz, Cwc27, M6pr, Col4a5, Bbs2, Cyp19a1, Hadha, Pde6a, Stk38l, Fscn2, Slc7a14, Optn, Defb3, Tlcd3b, Prmt3,
Unc13b, Fam161a, Atf4, Ncald, Kmt2e, Cdkn1b, Trpc6, Ndufs4, Plcb4, Asic2, Nos3, Grk1, Stim2, Opn1mw, Elovl5, Mfrp, Rpl24, Clic4, Ctnna1, Slc4a5, Mtnr1a, Nipbl, Stk38, Enpp5, Pank2,
Grid2, Prpf3, Tmem218, Pcdh15, Opn1sw, Fbln1, Plxna4, Tulp1, Ric8a, Ush2a, Msi1, Rp2, Lrsam1, Ttpa, Usp45, Epor, Pomgnt1, Dmd, Phox2b, Dscam, Acsl5, Atp1b1, Slc4a7, Tub, Mettl23,
Muc5ac, Adgrv1, Oat, Rab18, Fgf10, Tmem222, Rpgrip1, Cog7, Naglu, Slc1a7, Vopp1, Ctsd, Evc2, Pld4, Pfdn5, Adam9, Ssbp2, Taco1, Sv2b, Nr2e1, Opn4, Eda, Rho, Socs1, Cep250,
Slc33a1, Hapln2, Cidea, Ap1s2, Syne2, Gnat1, Nfkbiz, Fzd4, Rbp1, Ppp1r13l, Gfra2, Snrnp200, Il6st, Mmp9, Cfh, Rdh11, Zscan10, Ahi1, Csf1, Rgs9, Maged1, Erc2, Map3k1, Ush1c, Xcl1,
Nsun2, Eml1, Ap3b1, Tspyl5, Sdc1, Ercc1, Abca4, Lum, Mef2d, Ube3d, Aifm1, Pltp, Adora3, Cebpe, Cryaa, Guca1b, Nxnl2, Adamtsl4, Kif5a, Tshr, Gpr179, Pxdn, Rp1l1, Cabp4, Cdhr1,
Glrx2, Chrna3, Lztfl1, Il18, Vav2, Iqcb1, Rgr, Kcnv2, Cdh23, Eef1akmt2, Icam1, Elovl4, Map3k9, Unc119, Myo10, Slc17a7, Cacnb4, Trex1, Slc24a1, Lmna, Sptbn4, Arl2bp, Gspt2, Trpc7, Lyplal1,
Apoe, Bfsp2, Cdkn1c, Trpm1, Enkd1, Rpe65, Selp, Cacna1f, Crx, Foxc1, Hexa, Large1, Epas1, Cep290, Ccnd1, Sdccag8, Ostm1, Rd3, Agtpbp1, Nsun5, Fas, Zhx3, Tspan12, Adcyap1, Otx2,
Ntn4, Cstb, Bbs1, Cerkl, Bhlhe23, Cabp1, Eif3d, Map3k14, Adig, Mir124a-1, Chrnb2, Nrl, Cdh26, Cnga3, Fgf7, Crb1, Soat1, Tmem163, Bsg, Atp8a2, Mir124a-1hg, Amotl2, Gja10, Hoxb2, Fam151b,
Vegfa, Btd, Awat2, Glra1, Egr1, Zfp469, Ercc6, Ngfr, Mrpl22, Pitx2, Guca1a, P3h2, Lamb2, Mdm1, Cd36, Chd7, Mtmr3, Best2, Ttll5, Eva1c, Aipl1, Eif4ebp3, Neurl4, Scd2, Ccl21a,
Tyr, Syne1, Stra6, Mfsd8, Rrh, Rdh5, Rab28, Tgfa, Ppia, Tubgcp4, Xrcc5, Cabp5, Drd4, Lgr4, Cplx4, Acta2, Sema3e, C5ar1, Tbx3, Kl, Reep6, Mir183, Cisd2, Grm1, Rorb,
Il2, Rgs9bp, Whrn, Nr2e3, Sod1, Sort1, Tom1l2, Glra3, Lmx1b, Hpse2, Ryk, Camp, Ccdc66, Rem2, Fzd5, Lbr, Ranbp2, Pde6d, Thrb, Myoc, Foxn1, Nhlh2, Fes, C3, Ncam1,
Sema4a, Rgs11, Tgfb1, Best1, Cdkl5, Mitf, Far2, Pde6b, Myo7a, Foxe3, Sh3bp2, Gng13, Ntrk2, Cplx3, Inhbb, Usp31, Vldlr, Cyp7a1, Pdgfrb, Itgb2, Rgs7, E2f1, Adam17, Ube3b, Cacna2d4,
Cc2d2a, Grn, Pank4, Acta1, Spata7, Aqp5, Ltbp3, Hsbp1l1, Bnc1, Nsg1, Sele, Kirrel1, Mertk, Atf6, Elavl1, Cntnap1, Elp1, Fam20c, Hsp90aa1, Atf2, Ins2, Pde6g, Dnajc5, Plg, Ppt1,
Hcar1, Cnga1, Plat, Pnpla2, Pex1, Mirc35hg, Ypel3, Rs1, Clcn2, Crygc, Grm6, Eef1d, Ptpn6, Awat1, Tenm2, Cngb3, F3, Chrm3, Dst, Id3, Cfap418, Gabrr1, Psip1, Cldn11, Egflam,
Gngt1, Epg5, Pcare, Nrtn, Kdm3a, Col1a1, Cd109, Plin2, Adrb2, Vstm2a, Abcb5, Opa1, Alms1, Pla2g6, Tmem79, Orai1, Mpp4, Fmr1, Grin3a, Il4, Nphp4, Clcn3, Pfkfb4, Rdh12, Abhd11,
Maf, Zfp110, Slitrk6, Lhfpl2, Rock1, Prickle3, C1qtnf5, Slc16a8, Prrc2b, Fkrp, Slc4a3, Hr, Foxg1, Foxn4, Gucy2f, Gucy2e, Rbp3, Bmal1, Cx3cr1, Fign, Slc38a8, Cln5, Gpr75, Lepr, Rdh13,
Rb1, Reln, Smoc1, Grip1, C3ar1, Efna4, Slc6a6, Foxp3, Rom1, Lrat, Tdrd7, Chm, Col4a1, Cyp4v3, Ddit4, Cap2, Ash1l, Prph2, Scn8a, Pdc, Gucy1a1, Crhr1, Idnk, Asrgl1, Bmpr1b,
Hdac2, Tmem135, Lama1, Atp1b2, Aars2, Limk2, Sirt6, Hsd3b6, L1cam, Ntaq1, Tyw1, Samd7, Mc5r, Prxl2b, Clec5a, Cct2, Map1b, Ccnt1, Impg2, Dnase2b, Bmp4, Cox14, Adora2a, Rpgr, Thbs1,
Cdo1, Ints10, Xpc, Orc6, Hkdc1, Pax6, Mip, Dnase1l2, Msi2, Clcc1, Rtbdn, Myh9, Scd1, Fasl, Lca5, Inpp5e, Lpcat1, Lrit1, Adam32, Csmd3, Uchl3, Agpat3, Dsg3, Sstr1, Irf3,
Gja8, mt-Nd6, Slc1a3, Rcvrn, Gt(ROSA)26Sor, Nmnat1, Rad23b, Cd82, Mapk8, Gnb3, Cln8, Dab1, Cabp2, Ctns, Aire, Pex6, Nyx, Drd1, Atoh7, Ctnnb1, Gnat2, Ptcd3, Il2ra, Lrit3, Neurod1,
Csnk1g2, Kcnj10, Dram2, Kctd1, Dag1, Cep126, Rlbp1, Vps13b, Barhl2, Idh3a, Sag, Mfsd2a, Tmem145, Sftpc, Adnp, Ino80c, Nphp1, Rabl2, Zfp36, Sh3pxd2b, Spns2, Glyr1, Pde6c, Dzank1, Rbp4,
Opa3, Rock2, Dnaaf4, Asic3, Arap3, Aqp4, Cdkn2a, Zbtb43, Fgf9, Polb, Ccr7, Top3a, Yap1, Nxnl1, Snai2, Rp1, Cngb1, Kcna1, Hacd3, Ercc8, Prkcq, Tmem138, Sdk2, Rdh8, Traf3ip2,
Gnao1, Adamts1, Trp73, Irx6, Prom1, Shank3, Lrp5, Fos, Prss56, Cbs, Kidins220, Bbs4, Cep78, Ror2, Bbs10, Tgfbi, Vcan, Zbtb20, Fbxo41, Sparc, Arr3, Msn, Vsx1, Trpc3

Gene list: MP_ABNORMAL_EYE_PHYSIOLOGY
any functional anomaly and/or activity of the spheroid organ and optic nerve that serves to detect light
Exact source: MP:0005253
